Organism: Homo sapiens
Source: ChEA3, Enrichr query co-occurrence library
Content: the 300 genes that most often appear with the factor in gene lists submitted for enrichment analysis

Co-occurring genes (298):
EGR1 LRIG1 HOOK2 BHLHE40 ZNF146 NCOA3 FEM1C COLEC11 HHAT SMIM29 PRNP PDPK1 FOS DDR2 CHD6 AURKB DDIT4 GNPDA1 CTDSP2 SGK1 NR4A2 ZNF184 ZNF566 ID1 MCM2
IER3 SERPINB8 VSIG2 MYC FOSB SOAT2 ZNF571 ZNF570 PXDN UPP1 ZFP82 EGR3 ZNF239 PLPPR3 SLC7A11 CPEB4 NFE2L3 MLF2 SYTL2 XK MATN2 ABCB1 SLC20A1 PIGU PKN1
ZFHX3 IL7R ZNF331 ARHGAP42 ARL4C DNPEP DLEC1 GADD45B RGS2 POLR1G LCOR MDM4 HOOK1 POPDC1 ZMYND8 KLF4 RORA CXCR4 GIN1 POLR1B MELTF JUN POLR2D PMEPA1 SFSWAP
INSIG1 ETS1 ZFP3 NFIL3 BCL6 SLC22A23 FMO4 SIPA1L2 GBP3 LPAR1 MAP4K5 RHOU SERINC5 SMAD7 DUSP5 LTBP2 TGFBR3 SHANK2 PGF DDAH2 PTP4A3 NIBAN1 HECA FGFR1 SOCS2
ATF3 CPA4 DDOST BCLAF1 ZFP36L1 GPR137B KCNMA1 SRCAP GCH1 CELSR1 H1-0 TNXB CYP1B1 ZNF136 FAM107B KCNMB3 TIPARP NFIB ID3 BMAL1 ZFP36 IRX3 TMTC2 SERTAD2 OSER1
KLF6 PRKCSH CISD2 DHRS3 ZNF260 ADM KLF10 CCN2 NPPC IVNS1ABP HNRNPU THBS1 CXCL10 WNK1 DPYSL2 SREBF1 ZNF423 KLF7 TRAF3 LDLR NEURL1 ZNF14 KLF12 ELF2 BACH2
ANK3 ID2 TP53 ZNF567 MCAM PSD3 DUSP4 ZBTB16 FYN PLEKHH3 KBTBD7 ZNF302 EFNA2 FRMD4A TXNIP CCNE2 CPEB2 ZFP14 NFIX CITED2 CFD HIF1A CPOX TGIF1 ZNF404
ITM2C LPIN1 MAP4K4 GBP1 DHX8 IRX5 BIRC3 DUSP6 BRD1 LAMB1 FANCA ACOT7 SLC2A1 JUNB TENM4 PCDHGA5 RABAC1 NR2F2 IRF2 ANKRD11 SLC7A5 VCAN ZHX2 MAFF ZBTB20
BAMBI ZNF573 ZNF875 MAFB BCAR3 TNC BAG3 AXIN2 SOX4 NR2F1 ZNF527 NR3C1 RASSF2 PPP1R15A MRTFA LEF1 CAMTA1 ERRFI1 SPON2 CREB5 ING3 MKI67 ARID5B EGR2 ZBTB4
G2E3 PXK RSL1D1 ZNF823 PTPRN2 MARCKSL1 CHEK2 DNAJB6 ATF7IP NAV2 CORO1A CDK17 SOX9 PELI2 ZNF292 HMGB2 IER2 SMAD3 KLF5 ST3GAL1 GATD3 C3 PLPP6 IFIT3 KMT2A
ZNF287 NR4A1 CASZ1 SEMA3C CRISPLD2 PPP2R3A SIRT1 CHMP6 HSPA2 TGFBI DUSP12 EDRF1 ADK CYP21A2 DUSP10 EPRS1 BBS7 ANK2 GGH CADPS2 ABCG2 DNAJB1 TAGLN TMCC3 EML1
HBP1 ELL2 EDN1 OXR1 ANKRD46 PDE9A ANKRD12 LONP1 RGCC ZNF30 PTGS2 BAZ2B NFIA YARS1 GRAMD1A IRS2 FRMD6 CD83 MYLIP ARRDC3 FKBP5 BRD2 VARS1

Transcription factor: ZNF565 (zinc finger protein 565)
